Organism: Homo sapiens
Source: CellMarker 2.0
Tissue: Serum
Condition: Breast Cancer

Marker genes (1):
- ERBB2 (erb-b2 receptor tyrosine kinase 2): reported as HER2; experiment (PMID 34225455)

Cell type: Cancer cell, Serum, Breast Cancer
Cell Ontology: CL:0001064
Papers: In Situ Single Cell Proteomics Reveals Circulating Tumor Cell Heterogeneity during Treatment. ACS nano 2021 (PMID 34225455)
